# outer dynein arm assembly (GO:0036158)

Organism: Mus musculus
Source: miEAA, GO Annotations indirect mature

microRNAs (26):
mmu-miR-297c-5p mmu-miR-466k mmu-miR-1198-5p mmu-miR-297b-5p mmu-miR-712-5p mmu-miR-466l-5p mmu-miR-181a-5p mmu-miR-129-2-3p mmu-miR-511-3p mmu-miR-466e-5p mmu-miR-3470b mmu-miR-3085-3p mmu-miR-1187 mmu-miR-1199-5p mmu-miR-466p-5p mmu-miR-129-1-3p mmu-miR-1896 mmu-miR-124-3p mmu-miR-297a-5p mmu-miR-3064-5p mmu-miR-466a-5p mmu-miR-434-3p mmu-miR-3074-5p mmu-miR-3087-3p mmu-miR-466d-5p
mmu-miR-466i-5p
